Rhinitis
Homo sapiens, Harmonizome dataset HuGE Navigator Gene-Phenotype Associations

A upper respiratory infectious disease which involves irritation and inflammation of the mucous membrane of the nose due to viruses, bacteria or irritants. The inflammation results in generation of excessive amounts of mucus leading to runny nose, as well as nasal congestion and post-nasal drip. (Human Disease Ontology, DOID_4483)

Set type: phenotype
Association: gene-phenotype associations by automated GWAS curation
Measurement: genetic association by text-mining

Genes (72):
ADAM33, ALOX5, ALOX5AP, AOAH, BCAP29, BDNF, CD14, CD8A, CFTR, CYP2D6, CYSLTR1, CYSLTR2, EBI3, FADS1, FADS2, FCGR2A, FLG, FOXP3, GATA3, GJB2, GJB6, GSTM1, GSTP1, GSTT1, HDC,
HLA-DQA1, HLA-DQB1, IFNG, IL10, IL13, IL1A, IL1B, IL22RA1, IL33R, IL4, IL4R, IL6, IRAK4, KCNMA1, KCNQ5, LTC4S, MBL2, MET, MMP2, MMP9, MRPL4, NOD2, NOS1, NPSR1, ORMDL3,
PTGS2, RYBP, SCGB1A1, SERPINA1, STAT6, TAP1, TAP2, TAPBP, TAS2R13, TAS2R20, TAS2R3, TAS2R38, TBXA2R, TGFB1, TLR2, TLR4, TNC, TNF, TNFAIP3, TNFAIP6, TP73, TSLP
